Ssrp (Structure specific recognition protein)
Drosophila melanogaster, ChIP-Atlas target genes

Method: ChIP-seq peaks within 1 kb of the transcription start site, averaged over public experiments; at most 1,000 genes are listed

Genes ranked by mean peak score (1000):
CG43711, ORY, Pp1-Y1, Ubi-p63E, Muc30E, CG12581, Ste12DOR, SteXh:CG42398, Hsp70Ba, alpha-Man-IIb, Ste:CG33247, Ste:CG33237, CG13561, CG7900, Ste:CG33243, Ste:CG33239, Ste:CG33236, CG14692, TM4SF, Sema1a, His2B:CG33868, His2A:CG33865, His2A:CG33862, His2A:CG33850, His2A:CG33847,
His2A:CG33844, His2A:CG33841, His2A:CG33838, His2A:CG33835, His2A:CG33832, His4:CG33909, His4:CG33905, His4:CG33903, His4:CG33901, His4:CG33889, His4:CG33887, His4:CG33885, His4:CG33883, His4:CG31611, His3:CG33866, His3:CG33863, His3:CG33860, His3:CG33857, His3:CG33854, His3:CG33851, His3:CG33848, His3:CG33845, His3:CG33842, His3:CG33839, His3:CG33836,
His3:CG33833, His3:CG33815, His3:CG33812, His3:CG33809, His3:CG33806, His3:CG33803, His3:CG31613, Ste:CG33246, Ste:CG33238, Ccz1, CG11883, His3:CG33830, His3:CG33827, His3:CG33824, His3:CG33821, His3:CG33818, His1:CG33864, His1:CG33849, His1:CG33846, His1:CG33843, His1:CG33840, His1:CG33837, His1:CG33801, Hsp26, Hsp23,
His2B:CG33910, His2B:CG33902, His2B:CG17949, His2B:CG33908, His2B:CG33906, His2B:CG33900, His2B:CG33888, His2B:CG33886, His2B:CG33884, His2B:CG33880, His2B:CG33878, His2B:CG33870, unc-5, Mitf, dco, pre-mod(mdg4)-O, pre-mod(mdg4)-N, pre-mod(mdg4)-AA, Hsp27, Maf1, CG32816, Obp99b, CG7465, Snoo, CG8306,
Cyp309a1, DnaJ-1, His1:CG33813, His1:CG31617, His2B:CG33904, His2B:CG33898, His2B:CG33896, His2B:CG33894, His2B:CG33892, His2B:CG33890, Reg-2, ap, sgll, CG2993, His2A:CG33829, His2A:CG33826, His2A:CG33823, His2A:CG33820, His2A:CG33817, His2A:CG33814, His2A:CG31618, CG11360, Ugt303B3, His2A:CG33808, Ste:CG33245,
Ste:CG33244, Hsp22, CG4461, CG14966, CHKov1, Thor, capt, Tango14, pdgy, CG32797, Hsp70Bbb, Ste:CG33242, Ste:CG33241, RpS3A, Hsp70Bb, Inos, Prx6c, CG3358, betaTub56D, CG9003, CG34228, CG44403, Cth, CG1142, GstE7,
GstE6, Hsp68, CG13306, Atpalpha, InR, Ste:CG33240, Boot, CG2225, nxf4, SMC1, CG6000, CG6785, CG6770, CG13117, phr, CG42819, CG5608, CG1092, baf, Cka, SK, mtSSB, mfrn, Gp93, CG9030,
Hsc70-5, CG8531, mthl4, mthl14, E(bx), raw, tsh, Sur-8, CG7744, CG6231, CG34279, EMC2B, CG11885, CG15399, RpLP1, stet, His2B:CG33882, His2B:CG33876, His2B:CG33874, His2B:CG33872, Sumo, Trx2, RpL5, CG3961, RpS27A,
Ip259, eEF1alpha1, CG44774, CG3529, drn, sta, inc, RpL15, CG43658, GstD3, RpL10, Mnr, CG18545, htk, Oda, CCT5, ImpL2, CG46460, Tpst, CG8777, Ctu1, CG46311, Ntmt, peo, CG30389,
Tre1, kl-5, CG31886, Hsp70Ab, Hsp70Aa, RpS5a, Chchd2, Hsp70Bc, wnd, CHES-1-like, ATP8A, CG3566, Act42A, shot, ush, tefu, Hsc70-4, CG10887, scpr-C, CG31683, CG18858, CG17726, CG7156, 14-3-3epsilon, CG13896,
emc, Pdk1, CPT2, Act5C, RpL21, robo2, RpL37-1, CG31223, Adss, GstD4, CG1416, Rm62, CG2765, CG13692, Fatp3, Marf1, Hsp83, mRpS21, Droj2, Pdi, bark, Pgant4, Lk6, JYalpha, Pect,
CG16972, scyl, CG12290, dl, Xbp1, CG14676, CG6006, Dif, Sarm, CG15482, Snx17, Tctp, SdhC, CCDC53, Slmap, ec, CG8036, CG33229, pyd, spir, pkaap, crp, E(spl)mbeta-HLH, Df31, CG14326,
tai, SpdS, Calr, CG14965, Elp6, Hers, Dic1, AGO2, CG7231, CG11076, ATPsynbeta, RpL41, NaCP60E, CG46398, Aldh, RpL13, Dref, CG1943, sra, Bin1, alphaTub84B, Tailor, Ssk, Sec61alpha, RpL30,
Daxx, mub, mino, Cul2, PCB, CG43175, sqd, CG13690, chinmo, FASN1, ATPCL, stg, scaf, CG45544, Cortactin, CG31445, AnxB9, Fer2LCH, ppk29, eEF5, Orp8, mod(mdg4), GstD1, Nuak, lawc,
Trf2, Hmg-2, CG10383, CG10338, CG33509, CG30428, CG31928, sgl, Tsp42Ee, Tsp42Ed, galectin, Trpm, CG10600, Taldo, CG3735, kay, Hsp110, cic, Muc26B, HisT, Hsc70-3, jvl, eff, Tdg, RpS28a,
Pur-alpha, Mgat2, Axn, spin, IP3K2, Orai, Mes2, Chd64, Zaf1, CG17272, CG14711, CG31089, Hnf4, wgn, Spf45, GstE3, Men, Lime, tud, RpL34b, CG34117, Hr39, CG31626, RpS7, Indy,
Prps, Ogdh, Cpr73D, bun, Usp47, RpL3, Galphai, mfas, Pdp1, p, CecC, Baldspot, pum, Mbs, bam, Swip-1, PPO2, EMC5, Gpdh1, Fer1HCH, CG14324, Tep4, Pka-R2, CG6693, CG42324,
CG12128, kek1, Pep, Lrch, CLIP-190, Mpv17, be, His4:CG33869, Ubi-p5E, awd, Mondo, His4:CG33881, His4:CG33879, His4:CG33877, CG1896, yin, CG2930, Ran, Lint-1, His3.3B, Gbs-70E, Cdc23, CG42810, Cipc, Sirup,
Gnpnat, CIA30, CG7227, tna, CG5346, RpS2, tsr, sei, Jon99Cii, dati, Sc2, Cpr64Ac, Abl, ova, eEF1delta, VhaM9.7-b, Pvr, COX8, Socs36E, RpL29, His4:CG33899, His4:CG33897, His4:CG33895, His4:CG33893, His4:CG33891,
CG17681, chb, Best1, AsnS, shn, Not3, Glt, bab2, Cnx99A, Xrp1, Ntf-2, Fis1, Dad, eEF2, CG13868, Mkrn1, CG7530, CG32320, pie, Wdfy2, Cam, CG31075, CG14411, CG14408, mam,
U2af38, Stip1, Plap, CG31922, RpS26, lola, RpL24, RhoGAP93B, tplus3b, mgl, Vha55, Snx3, CG7601, ATPsynC, numb, RpL7, Ripalpha, sesB, RpS24, CG3732, Ant2, eEF1beta, PheRS-m, CG6426, PNUTS,
Arc1, kdn, Su(var)2-HP2, Sec61beta, noi, bin3, bic, Vha26, RpL23A, Glys, CG17574, spz, Tbce, alpha-Est10, Piezo, Mrp4, Acbp1, His1:CG33831, His1:CG33828, His1:CG33825, His1:CG33822, His1:CG33819, His1:CG33816, His1:CG33810, CG8132,
Tis11, NUCB1, CG42788, CG42663, CG31522, CD98hc, Vps33B, SmD3, Mst36Fb, Fur1, CG6791, sea, fabp, GstD9, Ald1, blw, Vha16-1, CG42260, tmod, fand, Vsx1, Tl, RpLP0, CG7130, CG6191,
CG45088, RpS3, Tmem131, betaTub60D, Shmt, Pgd, Gdh, CG3726, lost, RpL18, PAN3, Neos, CG5399, CG32486, M7BP, RpL26, GstE8, Cpr92A, CG9948, CG4020, CG3902, CG10077, eIF3j, crc, Hipk,
rgn, Ugt302C1, Ubc6, Txl, Rho1, Lamp1, CG8414, CG10576, cue, Snx27, Psa, Gpo1, CG6153, CCT4, rut, hry, RpL23, Gdi, CG13531, nudC, Pcyt1, LRP1, GLS, CG9674, CG32313,
CG14757, CG10512, VhaPPA1-1, Rsf1, REPTOR-BP, Cerk, cib, Sirt1, Myd88, Leash, DnaJ-H, Cyp310a1, CG14696, del, Spec2, RpL13A, PH4alphaSG2, Jon99Fi, Dph4, Bka, lig, bnl, Strica, Map205, CG17977,
whd, step, rempA, pyr, Tspo, Tsp, Pax, MESK2, Fkbp12, Cyt-c-p, Crtc, CG30349, CG13085, CCT8, Alp12, fne, Zasp52, Vha68-2, RpL4, His4:CG33875, His4:CG33873, His4:CG33871, His2A:CG33859, His2A:CG33856, His2A:CG33853,
CG8157, RpS29, PH4alphaEFB, Hrb98DE, CG44251, CG44250, mab-21, ena, cu, Trl, TER94, RpL36A, Nop60B, Idh, His4:CG33907, CycK, RalGPS, CG42507, CG34136, sax, rho, pnt, Sgf29, Nop17l, ZnT86D,
RpS25, CG4820, klar, bmm, Tdrd3, Pabp2, CNBP, CG9849, CG9581, CG9578, BORCS6, gish, eRF3, coro, SC35, Idgf6, CG9932, srp, lmgB, lmgA, eIF4A, ZnT63C, Tret1-1, SREBP, RpS21,
Moe, Prx2, Gyc76C, atos, CG5953, CG42637, CG3104, CG2991, CG17834, Bcat, Aldh-III, zfh1, TwdlK, Tina-1, zip, uzip, lbk, Pop1, Mlc-c, CG10731, x16, tHMG1, MFS15, Hrb27C, CCT1,
mbf1, Ufl1, RpL27A, spirit, UQCR-Q, Tgi, RpL10Ab, Itgbn, CG6333, CG5056, CG42249, CG34250, CG30046, CG12065, Atg16, nvy, kra, SecS, Eb1, ClC-a, CG32982, CG32241, l(2)k10201, Uba1, Non1,
CG13893, Manf, CG2162, CG15820, CG14879, RpLP2, CheA56a, CG30122, kune, jim, cnc, Ubr1, Scm, Rtnl1, RpS9, RpL6, RpL27, Gs1l, Frl, CrebA, Cat, CG8671, CG5292, ACOX1, CG43796,
CG3408, CG13484, CG10809, Btk, Src64B, Fkbp14, Cox17, Dbct, CG15027, mRpL17, kel, eIF3c, Uev1A, Tudor-SN, RpS11, Mps1, Membrin, CG7523, CG31523, CG30456, mRpS17, Tapdelta, pAbp, lace, glo,
Traf4, RpL18A, Psi, Myc, MESR4, Jra, Cyp4e2, COX5A, CG43693, CG42828, CG42674, CG34299, Nt5b, CG32170, CG1532, CG11357, porin, mld, cora, SmydA-3, Pfdn4, Jon99Ciii, CG13917, CG12134, Pp1-87B,
Ndf, NANS, Eno, CG8950, Mov10, CG4822, CG32425, firl, Tet, RhoGAP18B, CG8112, CG8003, CG7991, CG32066, CG13631, CCT7, trol, pnr, eEF1gamma, Sap-r, Rab1, GstE9, wdb, pins, nmd,
dnc, ctp, RpL7-like, RpL12, Prosalpha6, Oatp74D, Nup93-1, Npc1a, JhI-21, DJ-1alpha, CtBP, Clic, CaBP1, CG8031, Bcs1, CG34164, CG30423, CG16896, CG10348, C1GalTA, 18w, Pde8, CG7133, CG31729, udd,
PNPase, PCNA, Gprk2, Cul4, CG7785, pst, plu, Toll-7, Sec63, RpS18, Prosbeta2, Gyg, CG8908, CG44245, CG17493, CG13895, sqz, bves, Stt3A, RpL40, Psc, Oat, Gapdh1, GATAd, PolZ1,
CG5958, CG5885, CG4598, CG3702, CG10365, trio, neur, miple2, luna, bel, Unc-115a, RpL11, Ref1, Jupiter, DIP-epsilon, CG46385, CG14710, CG13982, CG11345, Adk3, l(2)k14505, CycH, CG7407, chn, Pepck1,
HmgD, GstD5, CG45087, wake, scf, Sesn, SNF4Agamma, RpL35, Rab18, MRP, GstD2, CG9436, CG6330, CG46429, vsg, vig2, rpr, mbl, TTLL5, Schip1, SH3PX1, RpS15, RpL34a, RhoGAP71E, Pgk,
PIG-P, Irk1, Hsp60A, Diap1, CG7656, Cox10, CG46310, Tcs6, CG31510, Trmt61, CG10527, Bacc, phu, Vti1b, Vha100-2, SCAP, Dgp-1, CG5214, CG17734, CG16779, sli, px, glob1, eIF2beta, ave
